Organism: Mus musculus
Source: miEAA, SM2miR mature

microRNAs (3):
- mmu-miR-222-3p
- mmu-miR-143-3p
- mmu-miR-221-3p

microRNA set: Conjugated linoleic acid
